negative regulation of chondrocyte differentiation (GO:0032331)
Rattus norvegicus, miEAA, GO Annotations indirect mature

microRNAs (2):
rno-miR-101a-3p rno-miR-200a-3p
